Organism: Homo sapiens
Source: miEAA, miRWalk GO mature

microRNAs (3):
- hsa-miR-124-3p
- hsa-miR-26b-5p
- hsa-miR-631

microRNA set: GO0004062 aryl sulfotransferase activity
